BL521 (EGLN1)
Homo sapiens, Harmonizome dataset NURSA Protein Complexes

Set type: protein complex
Association: protein-protein complex associations by identification of protein in complex recovered using IP-MS
Measurement: protein complex by immuno-precipitation followed by mass spectrometry

Genes (89):
CCT3, PDZRN3, RPL10A, DDX5, DHRS3, SFPQ, HSPA6, ACTB, MID1, EEF1G, TUBB6, SNX8, RUVBL2, TOP2A, NPM1, SERPINC1, EGLN2, VIM, HCN1, DCD, HSPA5, MKI67, EML3, HSPA1B, EGLN1,
KDM2A, HSP90AB1, CNNM2, EGLN3, ESCO2, DSG1, TUBA4A, C14orf93, SHROOM3, TLE3, RBBP4, ERRFI1, EEF1A2, NUMB, IPO11, HSP90AA1, TRA2A, RPS4X, TNKS, FHL3, HSPA2, NUDT21, GIT1, ANKRD6, DUSP6,
SULT1C2, VPS13B, BTBD7, RFC2, DMD, RPLP0, FIP1L1, NES, TPM1, TUBB, DGKA, ADPRH, SRSF7, RPL7, RPS8, CPSF6, MOV10L1, EEF1A1, HSPA1A, PIK3CA, NUCLEOLIN, PRMT3, PCBP1, TUBA1C, HNRNPU,
TUBA3E, RAB3GAP1, B3GLCT, CCDC25, ATM, RFC4, HSPA8, TUBB2A, TLE5, TUBB4B, MID1IP1, MID2, ARHGEF7, CCDC6
